Gene list: Other Specified Iron Deficiency Anemias
Species: Homo sapiens
Database: Harmonizome dataset DisGeNET Gene-Disease Associations
Link: https://www.disgenet.org/browser/0/1/0/C0029810
Set type: disease
Association: gene-disease associations curated from genetic association studies
Measurement: genetic association by data aggregation from genome-wide association and other genetic association studies

Genes (13):
- APP (amyloid beta precursor protein)
- ATP7A (ATPase copper transporting alpha)
- C1QA (complement C1q A chain)
- CRP (C-reactive protein)
- CST3 (cystatin C)
- FN1 (fibronectin 1)
- GPX1 (glutathione peroxidase 1)
- HAMP (hepcidin antimicrobial peptide)
- IL6 (interleukin 6)
- IREB2 (iron responsive element binding protein 2)
- KAT5 (lysine acetyltransferase 5)
- SLC11A2 (solute carrier family 11 member 2)
- SLC4A1 (solute carrier family 4 member 1 (Diego blood group))
